Organism: Canis lupus familiaris
Source: Gene Ontology annotations
Aspect: biological process
Evidence codes: IEA electronic annotation

Genes annotated directly (1):
- GUK1 (guanylate kinase 1): involved in, IEA

GO term: dGDP biosynthetic process
The chemical reactions and pathways resulting in the formation of dGDP, deoxyguanosine diphosphate, (2'-deoxyguanosine 5'-diphosphate).
Identifier: GO:0006185
Synonyms: dGDP anabolism; dGDP biosynthesis; dGDP formation; dGDP synthesis
Parent terms: is a purine deoxyribonucleotide biosynthetic process; is a purine deoxyribonucleoside diphosphate biosynthetic process; is a deoxyribonucleoside diphosphate biosynthetic process; is a dGDP metabolic process
